Organism: Homo sapiens
Source: Harmonizome dataset HMDB Metabolites of Enzymes
Set type: metabolite
Association: protein-metabolite associations by manual literature curation
Measurement: association by literature curation

Genes (34):
LIPE, LIPA, PNPLA3, PNLIPRP1, CPT2, P4HB, APOA1, CPT1A, APOA4, MOGAT2, PLB1, CEL, LIPF, MOGAT1, LIPC, CES1, APOC3, PNPLA4, LIPG, CD36, MGLL, LPL, APOE, PNLIP, APOB,
DGAT1, CETP, MOGAT3, CPT1B, MTTP, DGAT2, SLC27A1, PNLIPRP2, APOA5

Gene list: TG(18:2(9Z,12Z)/16:0/20:4(8Z,11Z,14Z,17Z))
Link: http://www.hmdb.ca/metabolites/HMDB52436
